GO0001891 phagocytic cup
Mus musculus, miEAA, miRWalk GO mature

microRNAs (7):
- mmu-miR-351-5p
- mmu-mir-483
- mmu-miR-425-5p
- mmu-miR-9-5p
- mmu-miR-124-3p
- mmu-miR-125b-5p
- mmu-miR-298-5p
